# Hematopoietic stem cell, Bone marrow (part 1 of 2)

Organism: Mus musculus
Source: CellMarker 2.0
Tissue: Bone marrow
Condition: normal

Marker genes (838):
- : single-cell sequencing (PMID 27225119)
- 1810062G17Rik: single-cell sequencing (PMID 27225119)
- 2210017G18Rik: single-cell sequencing (PMID 27225119)
- 2510009E07Rik: single-cell sequencing (PMID 27225119)
- 2900006B11Rik: single-cell sequencing (PMID 27225119)
- 2900018N21Rik: single-cell sequencing (PMID 27225119)
- 2900072G11Rik: single-cell sequencing (PMID 27225119)
- 2900084O13Rik: single-cell sequencing (PMID 27225119)
- 2900092N22Rik: single-cell sequencing (PMID 27225119)
- 4930447C04Rik (RIKEN cDNA 4930447C04 gene): reported as Six6os1; single-cell sequencing (PMID 27225119)
- 5230400M06Rik: single-cell sequencing (PMID 27225119)
- 5730409L17Rik (RIKEN cDNA 5730409L17 gene): single-cell sequencing (PMID 27225119)
- 5830408B19Rik: single-cell sequencing (PMID 27225119)
- 6030498E09Rik: single-cell sequencing (PMID 27225119)
- 6720407P12Rik: single-cell sequencing (PMID 27225119)
- 6720422M22Rik: single-cell sequencing (PMID 27225119)
- 6720454L07Rik: single-cell sequencing (PMID 27225119)
- 9030425L15Rik: single-cell sequencing (PMID 27225119)
- 9130008F23Rik: single-cell sequencing (PMID 27225119)
- 9330156P08Rik: single-cell sequencing (PMID 27225119)
- 9530010C24Rik: single-cell sequencing (PMID 27225119)
- A130009I22Rik: single-cell sequencing (PMID 27225119)
- A3galt2 (alpha 1,3-galactosyltransferase 2): single-cell sequencing (PMID 27225119)
- A730056I06Rik: single-cell sequencing (PMID 27225119)
- A730059M13Rik: single-cell sequencing (PMID 27225119)
- Abca5: single-cell sequencing (PMID 27225119)
- Abcg2: single-cell sequencing (PMID 27225119)
- Abcg3: single-cell sequencing (PMID 27225119)
- Acad10: single-cell sequencing (PMID 27225119)
- Acer2: single-cell sequencing (PMID 27225119)
- Actn3 (actinin alpha 3): single-cell sequencing (PMID 27225119)
- Acvr2a: single-cell sequencing (PMID 27225119)
- Adam22: single-cell sequencing (PMID 27225119)
- Adarb1: single-cell sequencing (PMID 27225119)
- Adcy7: single-cell sequencing (PMID 27225119)
- Adcy9: single-cell sequencing (PMID 27225119)
- Adgra3: reported as Gpr125; single-cell sequencing (PMID 27225119)
- Adgrg2: reported as Gpr64; single-cell sequencing (PMID 27225119)
- Adgrg7: single-cell sequencing (PMID 27225119)
- Adgrl4: single-cell sequencing (PMID 27225119)
- Adipor1: single-cell sequencing (PMID 27225119)
- Adrb2: single-cell sequencing (PMID 27225119)
- Afap1l1: single-cell sequencing (PMID 27225119)
- Agpat4: single-cell sequencing (PMID 27225119)
- AI661453: single-cell sequencing (PMID 27225119)
- AI956758: single-cell sequencing (PMID 27225119)
- Airn: single-cell sequencing (PMID 27225119)
- Ak3: single-cell sequencing (PMID 27225119)
- Ak7 (adenylate kinase 7): single-cell sequencing (PMID 27225119)
- Aldh1a1: single-cell sequencing (PMID 27225119)
- Aldh1l1: reported as Fthfd; single-cell sequencing (PMID 27225119)
- Aldh6a1: single-cell sequencing (PMID 27225119)
- Aldoc: single-cell sequencing (PMID 27225119)
- Amer1: single-cell sequencing (PMID 27225119)
- Amigo2: single-cell sequencing (PMID 27225119)
- Angpt1: single-cell sequencing (PMID 27225119)
- Anxa4: single-cell sequencing (PMID 27225119)
- Aopep: reported as 2010111I01Rik; single-cell sequencing (PMID 27225119)
- Apoe: single-cell sequencing (PMID 27225119)
- App: single-cell sequencing (PMID 27225119)
- Aqp1 (aquaporin 1): single-cell sequencing (PMID 27225119)
- Arglu1: single-cell sequencing (PMID 27225119)
- Arhgap29: single-cell sequencing (PMID 27225119)
- Arhgap31: single-cell sequencing (PMID 27225119)
- Arhgef5: single-cell sequencing (PMID 27225119)
- Arl10: single-cell sequencing (PMID 27225119)
- Armcx1: single-cell sequencing (PMID 27225119)
- Art4: single-cell sequencing (PMID 27225119)
- Asah2: single-cell sequencing (PMID 27225119)
- Asb4: single-cell sequencing (PMID 27225119)
- Asph: single-cell sequencing (PMID 27225119)
- Atg4c (autophagy related 4C, cysteine peptidase): single-cell sequencing (PMID 27225119)
- Atp10d: single-cell sequencing (PMID 27225119)
- Atp6v1g2: single-cell sequencing (PMID 27225119)
- Atp9a: single-cell sequencing (PMID 27225119)
- Atxn1: reported as Sca1; experiment (PMID 32286228)
- Bgn: single-cell sequencing (PMID 27225119)
- Bicd1: single-cell sequencing (PMID 27225119)
- Birc3: single-cell sequencing (PMID 27225119)
- Bivm: single-cell sequencing (PMID 27225119)
- Bmp2: single-cell sequencing (PMID 27225119)
- Bmper: single-cell sequencing (PMID 27225119)
- Bpnt2: reported as Impad1; single-cell sequencing (PMID 27225119)
- Bptf: experiment (PMID 31851939)
- Btbd3: single-cell sequencing (PMID 27225119)
- Btc: single-cell sequencing (PMID 27225119)
- C030034E14Rik: single-cell sequencing (PMID 27225119)
- C1rl: single-cell sequencing (PMID 27225119)
- C230013L11Rik (RIKEN cDNA C230013L11 gene): single-cell sequencing (PMID 27225119)
- C230037E05Rik: single-cell sequencing (PMID 27225119)
- C920006O11Rik: single-cell sequencing (PMID 27225119)
- Ca3: single-cell sequencing (PMID 27225119)
- Ca9: single-cell sequencing (PMID 27225119)
- Cables1: single-cell sequencing (PMID 27225119)
- Cacnb2: single-cell sequencing (PMID 27225119)
- Cadps2: single-cell sequencing (PMID 27225119)
- Calcrl: single-cell sequencing (PMID 27225119)
- Calml4 (calmodulin-like 4): single-cell sequencing (PMID 27225119)
- Card10: single-cell sequencing (PMID 27225119)
- Cas9: experiment (PMID 27984734)
- Casp12: single-cell sequencing (PMID 27225119)
- Cav2: single-cell sequencing (PMID 27225119)
- Cavin1: reported as Ptrf; single-cell sequencing (PMID 27225119)
- Cavin2: reported as Sdpr; single-cell sequencing (PMID 27225119)
- Cbr3: single-cell sequencing (PMID 27225119)
- Cbx6 (chromobox 6): single-cell sequencing (PMID 27225119)
- Cc2d2a (coiled-coil and C2 domain containing 2A): single-cell sequencing (PMID 27225119)
- Ccdc112 (coiled-coil domain containing 112): single-cell sequencing (PMID 27225119)
- Ccdc120: reported as DXImx50e; single-cell sequencing (PMID 27225119)
- Ccdc136: single-cell sequencing (PMID 27225119)
- Ccdc152: single-cell sequencing (PMID 27225119)
- Ccdc157: single-cell sequencing (PMID 27225119)
- Ccdc28a: single-cell sequencing (PMID 27225119)
- Ccdc60: single-cell sequencing (PMID 27225119)
- Ccdc8: single-cell sequencing (PMID 27225119)
- Ccl27a: reported as Ccl27; single-cell sequencing (PMID 27225119)
- Ccr5: single-cell sequencing (PMID 27225119)
- Cd151: single-cell sequencing (PMID 27225119)
- Cd19: experiment (PMID 27984734)
- Cd28: single-cell sequencing (PMID 27225119)
- Cd34: experiment (PMID 32791884, 33754628); review (PMID 34363017); single-cell sequencing (PMID 27365425, 28584094, 28790449)
- Cd3e: reported as CD3; experiment (PMID 27984734)
- Cd4: experiment (PMID 27984734)
- Cd47: experiment (PMID 27225119)
- Cd48: company (PMID ); experiment (PMID 27009448, 33357430, 33754628); review (PMID 34363017); single-cell sequencing (PMID 28584094, 28790449)
- Cd74: single-cell sequencing (PMID 27225119)
- CD8: experiment (PMID 27984734)
- Cd9: review (PMID 34363017)
- Cdc42bpa: single-cell sequencing (PMID 27225119)
- Cdcp1: single-cell sequencing (PMID 27225119)
- Cdh2: experiment (PMID 33357430)
- Cdk18: reported as Pctk3; single-cell sequencing (PMID 27225119)
- Cdkn1c: single-cell sequencing (PMID 27225119)
- Cds1: single-cell sequencing (PMID 27225119)
- Celf2: reported as Cugbp2; single-cell sequencing (PMID 27225119)
- Celf4: reported as Brunol4; single-cell sequencing (PMID 27225119)
- Cfap141: single-cell sequencing (PMID 27225119)
- Chad: single-cell sequencing (PMID 27225119)
- Chic1: single-cell sequencing (PMID 27225119)
- Chil5 (chitinase-like 5): reported as Chi3l7; single-cell sequencing (PMID 27225119)
- Chrnb1: single-cell sequencing (PMID 27225119)
- Chst15: single-cell sequencing (PMID 27225119)
- Chst2: single-cell sequencing (PMID 27225119)
- Chst7: single-cell sequencing (PMID 27225119)
- Cilk1: reported as Ick; single-cell sequencing (PMID 27225119)
- Cimap1b: single-cell sequencing (PMID 27225119)
- Cirbp: single-cell sequencing (PMID 27225119)
- cKit: experiment (PMID 32286228, 33357430, 33649477)
- Clca1: single-cell sequencing (PMID 27225119)
- Cldn12: single-cell sequencing (PMID 27225119)
- Cldn4: single-cell sequencing (PMID 27225119)
- Clec1a: single-cell sequencing (PMID 27225119)
- Clip3: single-cell sequencing (PMID 27225119)
- Clpx (caseinolytic mitochondrial matrix peptidase chaperone subunit): single-cell sequencing (PMID 27225119)
- Clstn3: single-cell sequencing (PMID 27225119)
- Clu: single-cell sequencing (PMID 27225119)
- Cmtm3: reported as Cklfsf3; single-cell sequencing (PMID 27225119)
- Cnot12: single-cell sequencing (PMID 27225119)
- Cnrip1: single-cell sequencing (PMID 27225119)
- Cntln: single-cell sequencing (PMID 27225119)
- Col1a2: single-cell sequencing (PMID 27225119)
- Col4a1: single-cell sequencing (PMID 27225119)
- Col4a2: single-cell sequencing (PMID 27225119)
- Coro2b: single-cell sequencing (PMID 27225119)
- Cpa3: single-cell sequencing (PMID 27225119)
- Cpn1: single-cell sequencing (PMID 27225119)
- Cpne8: single-cell sequencing (PMID 27225119)
- Cpxm1: single-cell sequencing (PMID 27225119)
- Cracr2b (calcium release activated channel regulator 2B): reported as Efcab4a; single-cell sequencing (PMID 27225119)
- Crebl2: single-cell sequencing (PMID 27225119)
- Crebrf: single-cell sequencing (PMID 27225119)
- Crispld1: single-cell sequencing (PMID 27225119)
- Cry2: single-cell sequencing (PMID 27225119)
- Crybg1: reported as Aim1; single-cell sequencing (PMID 27225119)
- Csad: single-cell sequencing (PMID 27225119)
- Csdc2: single-cell sequencing (PMID 27225119)
- Csf2rb2: single-cell sequencing (PMID 27225119)
- Csgalnact1: single-cell sequencing (PMID 27225119)
- Cstf2t: single-cell sequencing (PMID 27225119)
- Ctf1: single-cell sequencing (PMID 27225119)
- Ctnnal1: single-cell sequencing (PMID 27225119)
- Ctsf: single-cell sequencing (PMID 27225119)
- Ctsg: experiment (PMID 31921559)
- Cttn: single-cell sequencing (PMID 27225119)
- Cttnbp2: single-cell sequencing (PMID 27225119)
- Cttnbp2nl: single-cell sequencing (PMID 27225119)
- Cul7: single-cell sequencing (PMID 27225119)
- Cx3cl1: single-cell sequencing (PMID 27225119)
- Cyld: single-cell sequencing (PMID 28479188)
- Cyp26b1: single-cell sequencing (PMID 27225119, 28479188)
- Cyp2j6: single-cell sequencing (PMID 27225119)
- Cyp2j9 (cytochrome P450, family 2, subfamily j, polypeptide 9): single-cell sequencing (PMID 27225119)
- Cyp7b1: single-cell sequencing (PMID 27225119)
- Cystm1: single-cell sequencing (PMID 27225119)
- D630039A03Rik: single-cell sequencing (PMID 27225119)
- D630045J12Rik: single-cell sequencing (PMID 27225119)
- Dapp1: single-cell sequencing (PMID 27225119)
- Dcaf12l1: reported as Wdr40b; single-cell sequencing (PMID 27225119)
- Dcstamp: reported as Tm7sf4; single-cell sequencing (PMID 27225119)
- Dcun1d1: single-cell sequencing (PMID 27225119)
- Ddx39a: reported as Ddx39; single-cell sequencing (PMID 27225119)
- Dennd4a: single-cell sequencing (PMID 27225119)
- Depp1: reported as 8430408G22Rik; single-cell sequencing (PMID 27225119)
- Deptor: reported as Depdc6; single-cell sequencing (PMID 27225119)
- Dhx57: single-cell sequencing (PMID 27225119)
- Diaph1: reported as Diap1; single-cell sequencing (PMID 27225119)
- Dio2: single-cell sequencing (PMID 27225119)
- Disc1 (disrupted in schizophrenia 1): single-cell sequencing (PMID 27225119)
- Dkkl1: single-cell sequencing (PMID 27225119)
- Dlc1: single-cell sequencing (PMID 27225119)
- Dlg2: single-cell sequencing (PMID 27225119)
- Dmd: single-cell sequencing (PMID 27225119)
- Dnai4: reported as Wdr78; single-cell sequencing (PMID 27225119)
- Dnajb5: single-cell sequencing (PMID 27225119)
- Dnhd1: single-cell sequencing (PMID 27225119)
- Dnmt3a (DNA methyltransferase 3A): experiment (PMID 31851939)
- Dnmt3b: single-cell sequencing (PMID 27225119)
- Dock1: single-cell sequencing (PMID 27225119)
- Dock6: single-cell sequencing (PMID 27225119)
- Dock7: single-cell sequencing (PMID 27225119)
- Dok6: single-cell sequencing (PMID 27225119)
- Dpys: single-cell sequencing (PMID 27225119)
- Dsel (dermatan sulfate epimerase-like): single-cell sequencing (PMID 27225119)
- Dsg2: single-cell sequencing (PMID 27225119)
- Dusp26: single-cell sequencing (PMID 27225119)
- Dusp3: single-cell sequencing (PMID 27225119)
- Dync1li2: single-cell sequencing (PMID 27225119)
- Dync2h1: single-cell sequencing (PMID 27225119)
- Dync2li1 (dynein cytoplasmic 2 light intermediate chain 1): single-cell sequencing (PMID 27225119)
- E130308A19Rik: single-cell sequencing (PMID 27225119)
- Ecscr: single-cell sequencing (PMID 27225119)
- Edar: single-cell sequencing (PMID 27225119)
- Efcc1: single-cell sequencing (PMID 27225119)
- Efna1: single-cell sequencing (PMID 27225119)
- Egfl7: experiment (PMID 31921559)
- Egln3: single-cell sequencing (PMID 27225119)
- Ehd3: single-cell sequencing (PMID 27225119)
- Elmo3 (engulfment and cell motility 3): single-cell sequencing (PMID 27225119)
- Elovl6: single-cell sequencing (PMID 27225119)
- Emcn: single-cell sequencing (PMID 27225119)
- Emp1 (epithelial membrane protein 1): single-cell sequencing (PMID 27225119)
- Enah: single-cell sequencing (PMID 27225119)
- Endomucin: experiment (PMID 16314436)
- Eng: single-cell sequencing (PMID 27225119)
- Eno2: single-cell sequencing (PMID 27225119)
- ENSMUSG00000072769: single-cell sequencing (PMID 27225119)
- Epb41l3 (erythrocyte membrane protein band 4.1 like 3): reported as Epb4.1l3; single-cell sequencing (PMID 27225119)
- Epb41l4b: reported as Epb4.1l4b; single-cell sequencing (PMID 27225119)
- Epb41l5: reported as Epb4.1l5; single-cell sequencing (PMID 27225119)
- Erg: single-cell sequencing (PMID 27225119)
- Erp27: single-cell sequencing (PMID 27225119)
- Esam: single-cell sequencing (PMID 27225119)
- Esr1: single-cell sequencing (PMID 27225119)
- Ets2: experiment (PMID 31851939)
- Exoc6b: single-cell sequencing (PMID 27225119)
- Exph5: single-cell sequencing (PMID 27225119)
- Eya1: single-cell sequencing (PMID 27225119)
- F11r: single-cell sequencing (PMID 27225119)
- F830016B08Rik: single-cell sequencing (PMID 27225119)
- Faap24: reported as C230052I12Rik; single-cell sequencing (PMID 27225119)
- Fads2 (fatty acid desaturase 2): single-cell sequencing (PMID 27225119)
- Fam110c: single-cell sequencing (PMID 27225119)
- Fam131a: single-cell sequencing (PMID 27225119)
- Fam171b: single-cell sequencing (PMID 27225119)
- Fam222b: single-cell sequencing (PMID 27225119)
- Fam89b: reported as Mtvr2; single-cell sequencing (PMID 27225119)
- Fbxl17 (F-box and leucine-rich repeat protein 17): single-cell sequencing (PMID 27225119)
- Fbxw10: single-cell sequencing (PMID 27225119)
- Fcgrt: single-cell sequencing (PMID 27225119)
- Fgd5: single-cell sequencing (PMID 27225119)
- Fgf11 (fibroblast growth factor 11): single-cell sequencing (PMID 27225119)
- Fgfr3: single-cell sequencing (PMID 27225119)
- Fhl1: single-cell sequencing (PMID 27225119)
- Fkbp1b: single-cell sequencing (PMID 27225119)
- Fkbp9: single-cell sequencing (PMID 27225119)
- Fktn: single-cell sequencing (PMID 27225119)
- Fli1: experiment (PMID 31851939)
- Flt3 (FMS-like tyrosine kinase 3): reported as CD135, Flk2; experiment (PMID 33754628); single-cell sequencing (PMID 27365425, 28584094)
- Flywch2: single-cell sequencing (PMID 27225119)
- Foxa3: single-cell sequencing (PMID 27225119)
- Frs2: single-cell sequencing (PMID 27225119)
- Fsd1l: single-cell sequencing (PMID 27225119)
- Fstl1 (follistatin-like 1): single-cell sequencing (PMID 27225119)
- Fut4: single-cell sequencing (PMID 27225119)
- Fzd3: reported as D930050A07Rik; single-cell sequencing (PMID 27225119)
- Fzd4: single-cell sequencing (PMID 27225119)
- Fzd6: single-cell sequencing (PMID 27225119)
- Gabre: single-cell sequencing (PMID 27225119)
- Galnt3: single-cell sequencing (PMID 27225119)
- Gas6: single-cell sequencing (PMID 27225119)
- Gata1: experiment (PMID 31851939); single-cell sequencing (PMID 27225119)
- Gata2: single-cell sequencing (PMID 27225119)
- Gata3: experiment (PMID 31851939); single-cell sequencing (PMID 27225119)
- Gbp10: single-cell sequencing (PMID 27225119)
- Gbp6: single-cell sequencing (PMID 27225119)
- Gbp8: single-cell sequencing (PMID 27225119)
- Gbp9: single-cell sequencing (PMID 27225119)
- Gcnt2: single-cell sequencing (PMID 27225119)
- Gda: single-cell sequencing (PMID 27225119)
- Gdf3: single-cell sequencing (PMID 27225119)
- Gfi1: experiment (PMID 31851939, 31921559); single-cell sequencing (PMID 27225119)
- Ghr: single-cell sequencing (PMID 27225119)
- Gimap3: single-cell sequencing (PMID 27225119)
- Gimap5: single-cell sequencing (PMID 27225119)
- Gimap8: single-cell sequencing (PMID 27225119)
- Gja1: single-cell sequencing (PMID 27225119)
- Gjb5: single-cell sequencing (PMID 27225119)
- Gkap1: single-cell sequencing (PMID 27225119)
- Gkn3: single-cell sequencing (PMID 27225119)
- Glipr1l1: single-cell sequencing (PMID 27225119)
- Glis1: single-cell sequencing (PMID 27225119)
- Glis2: single-cell sequencing (PMID 27225119)
- Glrx3: reported as Txnl2; single-cell sequencing (PMID 27225119)
- Gm11100: single-cell sequencing (PMID 27225119)
- Gm12258: single-cell sequencing (PMID 27225119)
- Gnai1: single-cell sequencing (PMID 27225119)
- Gnb4 (guanine nucleotide binding protein (G protein), beta 4): single-cell sequencing (PMID 27225119)
- Gng11: single-cell sequencing (PMID 27225119)
- Gprasp2: single-cell sequencing (PMID 27225119)
- Gprc5c: single-cell sequencing (PMID 27225119, 28479188)
- Gramd1c (GRAM domain containing 1C): single-cell sequencing (PMID 27225119)
- Grb10: single-cell sequencing (PMID 27225119)
- Grina: single-cell sequencing (PMID 27225119)
- Gspt2: single-cell sequencing (PMID 27225119)
- Gsr: reported as Gr-1; experiment (PMID 27984734)
- Gsta4: single-cell sequencing (PMID 27225119)
- Gstm1: single-cell sequencing (PMID 27225119)
- Gucy1a1: reported as Gucy1a3; single-cell sequencing (PMID 27225119)
- Gucy1b1: reported as Gucy1b3; single-cell sequencing (PMID 27225119)
- Guf1: single-cell sequencing (PMID 27225119)
- Gulp1: single-cell sequencing (PMID 27225119)
- H19: single-cell sequencing (PMID 27225119)
- H2-Eb1 (histocompatibility 2, class II antigen E beta): single-cell sequencing (PMID 27225119)
- H2-K2: single-cell sequencing (PMID 27225119)
- H2-T7: single-cell sequencing (PMID 27225119)
- Hbegf (heparin-binding EGF-like growth factor): single-cell sequencing (PMID 27225119)
- Hdac11: single-cell sequencing (PMID 27225119)
- Hdgfl3: reported as Hdgfrp3; single-cell sequencing (PMID 27225119)
- Hey1: single-cell sequencing (PMID 27225119)
- Hid1: single-cell sequencing (PMID 27225119)
- Hif3a: single-cell sequencing (PMID 27225119)
- Hilpda: single-cell sequencing (PMID 27225119)
- Hivep3 (human immunodeficiency virus type I enhancer binding protein 3): single-cell sequencing (PMID 27225119)
- Hlf: experiment (PMID 32470390); single-cell sequencing (PMID 27225119)
- Hmga2: single-cell sequencing (PMID 27225119)
- Hoxa10: single-cell sequencing (PMID 27225119)
- Hoxa2: single-cell sequencing (PMID 27225119)
- Hoxa3: experiment (PMID 32470390)
- Hoxa5: single-cell sequencing (PMID 27225119)
- Hoxa6: single-cell sequencing (PMID 27225119)
- Hoxa9: experiment (PMID 31921559)
- Hoxb2: experiment (PMID 32470390)
- Hoxb3: single-cell sequencing (PMID 27225119)
- Hoxb4: single-cell sequencing (PMID 27225119)
- Hoxb5: single-cell sequencing (PMID 27225119)
- Hoxb6: experiment (PMID 32470390)
- Hoxb7: single-cell sequencing (PMID 27225119)
- Hs1bp3: single-cell sequencing (PMID 27225119)
- Hsd17b11: reported as Dhrs8; single-cell sequencing (PMID 27225119)
- Hsf2bp: single-cell sequencing (PMID 27225119)
- Hspa12b: single-cell sequencing (PMID 27225119)
- Htr2a: single-cell sequencing (PMID 27225119)
- Ica1 (islet cell autoantigen 1): single-cell sequencing (PMID 27225119)
- Id4: single-cell sequencing (PMID 27225119)
- Ifi44: single-cell sequencing (PMID 27225119)
- Ifit3b: reported as I830012O16Rik; single-cell sequencing (PMID 27225119)
- Ifitm1: single-cell sequencing (PMID 27225119)
- Ifitm7 (interferon induced transmembrane protein 7): single-cell sequencing (PMID 27225119)
- Ifnz: single-cell sequencing (PMID 27225119)
- Ift70b: single-cell sequencing (PMID 27225119)
- Ift74: single-cell sequencing (PMID 27225119)
- Ift81: single-cell sequencing (PMID 27225119)
- Ift88: reported as Tg737Rpw; single-cell sequencing (PMID 27225119)
- Igdcc4: reported as Nope; single-cell sequencing (PMID 27225119)
- Igf1: single-cell sequencing (PMID 27225119)
- Igf1r: single-cell sequencing (PMID 27225119)
- Igf2: single-cell sequencing (PMID 27225119)
- Igf2bp2: single-cell sequencing (PMID 27225119)
- Igf2r: single-cell sequencing (PMID 27225119)
- Igll1: single-cell sequencing (PMID 27225119)
- Iigp1: single-cell sequencing (PMID 27225119)
- Ikzf4: single-cell sequencing (PMID 27225119)
- Il11ra1 (interleukin 11 receptor subunit alpha 1): single-cell sequencing (PMID 27225119)
- IL7Ra: single-cell sequencing (PMID 28584094)
- Inha: single-cell sequencing (PMID 27225119)
- Inhba: single-cell sequencing (PMID 27225119)
- Insrr: single-cell sequencing (PMID 27225119)
- Ipo11: single-cell sequencing (PMID 27225119)
- Iqcb1: single-cell sequencing (PMID 27225119)
- Iqsec2: single-cell sequencing (PMID 27225119)
- Irf6: single-cell sequencing (PMID 27225119)
- Islr: single-cell sequencing (PMID 27225119)
- Itga1: experiment (PMID 33357430)
- Itgam: experiment (PMID 27984734)
- Itgb1 (integrin beta 1 (fibronectin receptor beta)): experiment (PMID 33357430)
- Itgb2: experiment (PMID 33357430)
- Itgb4: experiment (PMID 33357430)
- Itih5: single-cell sequencing (PMID 27225119)
- Itsn1: single-cell sequencing (PMID 27225119)
- Jag2: single-cell sequencing (PMID 27225119)
- Jam1: experiment (PMID 31167130)
- Jam2 (junction adhesion molecule 2): experiment (PMID 31167130); single-cell sequencing (PMID 27225119)
- Jam3: single-cell sequencing (PMID 27225119)
- Josd1-ps (Josephin domain containing 1, pseudogene): reported as Gm10651; single-cell sequencing (PMID 27225119)
- Kank2: reported as Ankrd25; single-cell sequencing (PMID 27225119)
- Kazald1: single-cell sequencing (PMID 27225119)
- Kazn (kazrin, periplakin interacting protein): single-cell sequencing (PMID 27225119)
- Kcnip3: single-cell sequencing (PMID 27225119)
- Kdm7a: reported as Jhdm1d; single-cell sequencing (PMID 27225119)
- Kit: experiment (PMID 27009448, 27225119, 27984734); single-cell sequencing (PMID 27365425, 28584094, 28790449)
- Kiz: single-cell sequencing (PMID 27225119)
- Klf1: experiment (PMID 32470390)
- Klf12: single-cell sequencing (PMID 27225119)
- Klhl11: single-cell sequencing (PMID 27225119)
- Klhl13: single-cell sequencing (PMID 27225119)
- Klhl4: single-cell sequencing (PMID 27225119)
- Klhl7: single-cell sequencing (PMID 27225119)
- Klrb1c: single-cell sequencing (PMID 27225119)
- Krt18: single-cell sequencing (PMID 27225119)

Cell Ontology: CL:0000037
Papers: Endomucin, a CD34-like sialomucin, marks hematopoietic stem cells throughout development. The Journal of experimental medicine 2005 (PMID 16314436) | Single-cell RNA sequencing reveals molecular and functional platelet bias of aged haematopoietic stem cells. Nature communications 2016 (PMID 27009448) | Tracing haematopoietic stem cell formation at single-cell resolution. Nature 2016 (PMID 27225119) | A single-cell resolution map of mouse hematopoietic stem and progenitor cell differentiation. Blood 2016 (PMID 27365425) | Dissecting Immune Circuits by Linking CRISPR-Pooled Screens with Single-Cell RNA-Seq. Cell 2016 (PMID 27984734) | Vitamin A-Retinoic Acid Signaling Regulates Hematopoietic Stem Cell Dormancy. Cell 2017 (PMID 28479188) | Reconstructing blood stem cell regulatory network models from single-cell molecular profiles. Proceedings of the National Academy of Sciences of the United States of America 2017 (PMID 28584094) | Single-cell analyses identify bioengineered niches for enhanced maintenance of hematopoietic stem cells. Nature communications 2017 (PMID 28790449)
